# mitochondrial transport (GO:0006839)

Organism: Danio rerio
Source: FishEnrichr library GO Biological Process 2018
Set type: genes annotated to a Gene Ontology biological process

Genes (44):
mrs2, slc25a18, timm17a, pam16, tomm40, timm44, mrpl12, cox5ba, cox5bb, slc25a6, cox5b2, si:dkey-118j18, tomm40l, slc25a4, romo1, ucp1, gdap1l1, tomm20b, grpel2, dnlz, timm23a, slc25a55b, slc25a22b, gdap1, chchd4a,
si:dkey-251i10, grpel1, slc25a24, dnajc19, timm50, slc25a12, kifbp, cyc1, slc25a13, timm23b, slc25a5, dnajc15, flvcr1, ucp2, hspd1, timm17b, slc25a22a, ucp3, slc25a55a
